Organism: Homo sapiens
Source: Probes & Drugs

Targets (5):
- CHRM5 (cholinergic receptor muscarinic 5): biochemical pActivity 6.58
- CHRM3 (cholinergic receptor muscarinic 3): biochemical pActivity 6.58
- CHRM2 (cholinergic receptor muscarinic 2): biochemical pActivity 6.58
- CHRM1 (cholinergic receptor muscarinic 1): biochemical pActivity 6.58
- CHRM4 (cholinergic receptor muscarinic 4): biochemical pActivity 6.58

Compound: PD187490
